Organism: Homo sapiens
Source: Probes & Drugs

Targets (5):
- CHRM2 (cholinergic receptor muscarinic 2): agonist; biochemical pActivity 10.1; cellular pActivity 7.0
- CHRM1 (cholinergic receptor muscarinic 1): agonist; biochemical pActivity 8.7
- CHRM4 (cholinergic receptor muscarinic 4): agonist; biochemical pActivity 10.1
- CHRM3 (cholinergic receptor muscarinic 3): agonist; biochemical pActivity 8.4
- CHRM5 (cholinergic receptor muscarinic 5): agonist; biochemical pActivity 8.3

Compound: [3H]iperoxo
